Organism: Homo sapiens
Source: Enrichr library Rare Diseases AutoRIF Gene Lists
Set type: genes associated with a disease
Resource: https://amp.pharm.mssm.edu/geneshot/

Genes (116):
- ACVRL1 (activin A receptor like type 1)
- AGA (aspartylglucosaminidase)
- AKT1 (AKT serine/threonine kinase 1)
- ALK (ALK receptor tyrosine kinase)
- ANG (angiogenin)
- ATIC (5-aminoimidazole-4-carboxamide ribonucleotide formyltransferase/IMP cyclohydrolase)
- BAD (BCL2 associated agonist of cell death)
- BAX (BCL2 associated X, apoptosis regulator)
- BCL2 (BCL2 apoptosis regulator)
- BCL2L1 (BCL2 like 1)
- BCL6 (BCL6 transcription repressor)
- BCR (BCR activator of RhoGEF and GTPase)
- BIRC5 (baculoviral IAP repeat containing 5)
- BRAF (B-Raf proto-oncogene, serine/threonine kinase)
- CASP3 (caspase 3)
- CASP8 (caspase 8)
- CCL17 (C-C motif chemokine ligand 17)
- CCND1 (cyclin D1)
- CCND2 (cyclin D2)
- CCR4 (C-C motif chemokine receptor 4)
- CD163 (CD163 molecule)
- CD19 (CD19 molecule)
- CD1A (CD1a molecule)
- CD2 (CD2 molecule)
- CD22 (CD22 molecule)
- CD27 (CD27 molecule)
- CD274 (CD274 molecule)
- CD33 (CD33 molecule)
- CD34 (CD34 molecule)
- CD38 (CD38 molecule)
- CD4 (CD4 molecule)
- CD40 (CD40 molecule)
- CD44 (CD44 molecule (IN blood group))
- CD5 (CD5 molecule)
- CD52 (CD52 molecule)
- CD68 (CD68 molecule)
- CD7 (CD7 molecule)
- CD79A (CD79a molecule)
- CD79B (CD79b molecule)
- CD80 (CD80 molecule)
- CD99 (CD99 molecule (Xg blood group))
- CDC42 (cell division cycle 42)
- CDKN1A (cyclin dependent kinase inhibitor 1A)
- CDKN1B (cyclin dependent kinase inhibitor 1B)
- CDKN2A (cyclin dependent kinase inhibitor 2A)
- CEACAM5 (CEA cell adhesion molecule 5)
- CLTC (clathrin heavy chain)
- CLU (clusterin)
- CR1 (complement C3b/C4b receptor 1 (Knops blood group))
- CXCL13 (C-X-C motif chemokine ligand 13)
- CXCR3 (C-X-C motif chemokine receptor 3)
- DUSP22 (dual specificity phosphatase 22)
- EFS (embryonal Fyn-associated substrate)
- EGFR (epidermal growth factor receptor)
- EML4 (EMAP like 4)
- ERBB2 (erb-b2 receptor tyrosine kinase 2)
- F3 (coagulation factor III, tissue factor)
- FADD (Fas associated via death domain)
- FAS (Fas cell surface death receptor)
- FGFR1 (fibroblast growth factor receptor 1)
- FOS (Fos proto-oncogene, AP-1 transcription factor subunit)
- FOXP3 (forkhead box P3)
- GAN (gigaxonin)
- GRB2 (growth factor receptor bound protein 2)
- GZMB (granzyme B)
- HP (haptoglobin)
- IL10 (interleukin 10)
- IRF4 (interferon regulatory factor 4)
- ITCH (itchy E3 ubiquitin protein ligase)
- ITK (IL2 inducible T cell kinase)
- JAK2 (Janus kinase 2)
- JAK3 (Janus kinase 3)
- JUNB (JunB proto-oncogene, AP-1 transcription factor subunit)
- KIT (KIT proto-oncogene, receptor tyrosine kinase)
- KRAS (KRas proto-oncogene, GTPase)
- LGALS1 (galectin 1)
- LGALS3 (galectin 3)
- MDM2 (MDM2 proto-oncogene)
- MKI67 (marker of proliferation Ki-67)
- MSN (moesin)
- MTOR (mechanistic target of rapamycin kinase)
- MUM1
- MYC (MYC proto-oncogene, bHLH transcription factor)
- NODAL (nodal growth differentiation factor)
- NOTCH1 (notch receptor 1)
- NPM1 (nucleophosmin 1)
- PAX5 (paired box 5)
- PCNA (proliferating cell nuclear antigen)
- PDGFRA (platelet derived growth factor receptor alpha)
- PDGFRB (platelet derived growth factor receptor beta)
- PIK3CA (phosphatidylinositol-4,5-bisphosphate 3-kinase catalytic subunit alpha)
- PTEN (phosphatase and tensin homolog)
- RAC1 (Rac family small GTPase 1)
- RAN (RAN, member RAS oncogene family)
- RB1 (RB transcriptional corepressor 1)
- REL (REL proto-oncogene, NF-kB subunit)
- RELB (RELB proto-oncogene, NF-kB subunit)
- REN (renin)
- RET (ret proto-oncogene)
- RHO (rhodopsin)
- ROS1 (ROS proto-oncogene 1, receptor tyrosine kinase)
- SCT (secretin)
- SRC (SRC proto-oncogene, non-receptor tyrosine kinase)
- STAT3 (signal transducer and activator of transcription 3)
- TFG (trafficking from ER to golgi regulator)
- TIA1 (TIA1 cytotoxic granule associated RNA binding protein)
- TNF (tumor necrosis factor)
- TNFRSF8 (TNF receptor superfamily member 8)
- TNFSF8 (TNF superfamily member 8)
- TP53 (tumor protein p53)
- TP63 (tumor protein p63)
- TPM3 (tropomyosin 3)
- TPM4 (tropomyosin 4)
- TRAF1 (TNF receptor associated factor 1)
- TRPM2 (transient receptor potential cation channel subfamily M member 2)
- UCHL1 (ubiquitin C-terminal hydrolase L1)

Gene set: Anaplastic large cell lymphoma
